Organism: Homo sapiens
Source: ChEA3, GTEx co-expression library
Content: the 300 genes whose expression follows the factor's most closely across GTEx samples

Co-expressed genes (300):
PANX1, RNASEH1, NDUFAF2, CALU, IPO7, DCUN1D5, RRAS2, STRAP, EIF2S2, GNPNAT1, POLR1G, RPF2, LRP12, EMC1, TNFRSF12A, CNIH1, COPS8, TIMM17A, PSMB5, TSEN15, MBTPS2, LSM1, PDAP1, COA7, APOOL,
MTRF1L, PLOD2, SUCLG2-DT, PET117, RRP15, ADAM9, SRFBP1, EEF1AKMT1, MAK16, ABCF2, CRPPA, GBE1, PTCD2, USP14, TOMM5, LOXL2, NLN, MRPL1, RIOK2, LINC01204, ARSJ, ERGIC2, PSMD14, NANP, TSR1,
SEC23A, IER3IP1, EIF2S1, PCDHGA11, MNAT1, CDC27, LLPH, STEAP1B, POMP, TARS1, LINC02454, DPH3, PAIP1, LINC00941, EMG1, PCDHGB4, METTL2A, GPATCH4, NAA15, IKBIP, PSMA1, OGFOD1, BCCIP, MRPL3, TAF13,
SMG1P6, HYCC1, DCBLD2, TIMM8A, KPNA3, TXNDC9, BYSL, MTERF3, PNO1, HMGA2, BOLA3, ERCC8, FKBP14, AVEN, OPN1SW, SERPINE1, VPS37A, EIF2AK4, RPSAP52, TIPRL, UCK2, TATDN1, TSLIG3A, MRPL19, MALSU1,
UBXN2A, NIFK, NOMO2, CCDC43, MRPS17, PURA, ABCE1, PCGF6, SNRPG, COPS2, ASNSD1, WDR12, SRR, NUDT15, ITGB1, EPRS1, MRPL58, ALKBH8, MRPS18C, EIF3J, HOXC8, RECQL, TIMM23B, LNCSRLR, STEAP1,
MRPL17, TMEM126A, ULBP3, NTAQ1, SACS, TSTD3P, TIMM22, LINC00517, CFL2, PCDHGA8, BPNT2, TIGAR, RDH14, PRR16, NOL10, CUL9, PSMA3, IARS1, PRPS1, POGLUT2, PSMD12, POLR1F, ZNF84, CHCHD3, STAM,
AIMP1, INTS12, RNF44, GARS1, MRPS16, YY2, ANAPC10, EIF3I, FASTKD2, PVR, SNRPB2, LINC01119, RAD1, TRMT61B, WBP4, PDF, DHX29, PSMD1, ELOC, PSMD7, METTL15, GOLT1B, GPX8, NT5E, LIMS1,
THAP1, RBM18, CWC27, FGF5, STOML2, UFSP1, PSMA7, TNFRSF10D, HMGN3-AS1, PSMC2, KDELR3, MRPL13, UGGT1, DDX1, GLRX3, MRPL47, RRS1, ICMT, MT1L, AZI2, HAT1, RCN1, MRPL15, NAA50, MRPS28,
SMIM30, HOXC10, SCO1, BOLA2, EIF2B3, RWDD2B, TRMT10C, SATL1, GTPBP8, LOX, ALG11, ASCC3, TRAM2, P4HA1, GTPBP4, KPNA4, DDX19A, HOXC-AS3, PLOD1, SSB, TNPO1, RWDD1, LINC00619, UTP11, UBE3C,
ANAPC2, COL6A3, MRPS23, LSM12, TRIM32, RAET1E-AS1, PALM2AKAP2, SP2-AS1, C5orf22, RPAP3, HBS1L, SSBP1, MED20, ZSCAN20, TRIM44, BNIP1, NEXN-AS1, NUFIP1, LYSMD3, IMP4, MRPS22, SEC61G, CHCHD4, NUBPL, UGP2,
SNRNP27, PRXL2C, SHQ1, TBCE, MRPL36, DPH5, NSMCE2, MRPS10, DNAJC24, TRIAP1, DCAF13, GSTO1, ZNF697, VDAC1, MRPL46, POLR3D, CDV3, GTF3C6, DNAJB4, REXO2, PRMT3, BRIX1, RPP40, FN1, EMC6,
INTS13, RBM34, MTCP1, SPRY4-AS1, MRPL24, PCDHGA7, ZBTB38, SCFD2, RFX8, GAK, HAS2, YME1L1, UTP4, FEZ2, POPDC1, GNL2, METTL5, EMC8, TTL, SLIRP, TICAM2, YARS2, PSMB2, FAP, DNAJC15

Transcription factor: MSANTD3 (Myb/SANT DNA binding domain containing 3)
